Organism: Homo sapiens
Source: LncTarD

Positively regulated targets (2):
- SIRT1 (sirtuin 1): Myocardial infarction, ceRNA(miR-138-5p), cell pyroptosis(-);cancer progression(-); PMID 31847890
- GIT1 (GIT ArfGAP 1): Osteoarthritis, ceRNA(miR-206), cell proliferation(+);apoptosis process(-); PMID 30324848

Negatively regulated targets (1):
- YBX1 (Y-box binding protein 1): Osteoarthritis, cell autophagy(-);apoptosis process(-); PMID 34964696

Regulator (lncRNA or gene): KLF3-AS1 (KLF3 antisense RNA 1)
